GO term: tricarboxylic acid metabolic process
Species: Caenorhabditis elegans
Database: Gene Ontology annotations
Description: The chemical reactions and pathways involving dicarboxylic acids, any organic acid containing three carboxyl (COOH) groups or anions (COO-).
Identifier: GO:0072350
Synonyms: tricarboxylic acid metabolism
Parent terms: is a carboxylic acid metabolic process
Child terms with annotated genes: citrate metabolic process (4); isocitrate metabolic process (6)
Aspect: biological process
Evidence codes: IDA direct assay; IEA electronic annotation

Genes annotated directly (1):
- aco-1 (Cytoplasmic aconitate hydratase): involved in, IDA PMID:12438312; IEA

Further genes annotated to more specific terms (10):
acly-1, acly-2, C01G10.7, cts-1, idh-1, idh-2, idha-1, idhb-1, idhg-1, idhg-2
